ZNF620 (Homo sapiens): relations recorded in curated interaction databases

ZNF620 interacts with ABLIM3 (IntAct/BioGRID) [PMID 32296183]; ATG9A (IntAct/BioGRID) [PMID 32296183]; BFSP2 (IntAct/BioGRID) [PMID 32296183]; BOLA2 (BioGRID) [PMID 32296183]; BOLA2B (BioGRID) [PMID 32296183]; C1orf216 (IntAct/BioGRID) [PMID 32296183]; C22orf39 (IntAct/BioGRID) [PMID 32296183]; CABP5 (IntAct/BioGRID) [PMID 32296183]; CARD9 (IntAct/BioGRID) [PMID 32296183]; CBX5 (IntAct/BioGRID) [PMID 20562864]; CCDC102B (IntAct/BioGRID) [PMID 32296183]; CCDC6 (IntAct/BioGRID) [PMID 32296183]; CCHCR1 (IntAct/BioGRID) [PMID 32296183]; CCNC (IntAct/BioGRID) [PMID 32296183]; CDCA7L (IntAct/BioGRID) [PMID 32296183]; CDKN2D (IntAct/BioGRID) [PMID 32296183]; CDPF1 (BioGRID) [PMID 33961781]; CHAF1A (IntAct/BioGRID) [PMID 32296183]; CIB3 (IntAct/BioGRID) [PMID 32296183]; CINP (IntAct/BioGRID) [PMID 32296183]; CLIC3 (IntAct/BioGRID) [PMID 32296183]; CNTNAP5 (BioGRID) [PMID 33961781]; CTNNA3 (IntAct/BioGRID) [PMID 32296183]; CUL3 (BioGRID) [PMID 35563538]; DGCR6L (IntAct/BioGRID) [PMID 32296183].
ZNF620 interacts with DTX2 (IntAct/BioGRID) [PMID 32296183]; EAF1 (IntAct/BioGRID) [PMID 32296183]; EEF2KMT (IntAct/BioGRID) [PMID 32296183]; EIF4A2 (IntAct/BioGRID) [PMID 32296183]; EPM2AIP1 (IntAct/BioGRID) [PMID 32296183]; EXOSC5 (IntAct/BioGRID) [PMID 32296183]; FBLN5 (BioGRID) [PMID 33961781]; FHL2 (IntAct/BioGRID) [PMID 32296183]; GAS8 (IntAct/BioGRID) [PMID 32296183]; GLYCTK (IntAct/BioGRID) [PMID 32296183]; GRB2 (IntAct/BioGRID) [PMID 32296183]; GYS1 (IntAct/BioGRID) [PMID 32296183]; IGFN1 (IntAct/BioGRID) [PMID 32296183]; IL16 (IntAct/BioGRID) [PMID 32296183]; JRK (IntAct/BioGRID) [PMID 32296183]; KCTD9 (IntAct/BioGRID) [PMID 32296183]; LMO1 (IntAct/BioGRID) [PMID 32296183]; LMO3 (IntAct/BioGRID) [PMID 32296183]; MAGOHB (IntAct/BioGRID) [PMID 32296183]; MAP2K5 (IntAct/BioGRID) [PMID 32296183]; METTL21A (IntAct/BioGRID) [PMID 32296183]; MFAP1 (IntAct/BioGRID) [PMID 32296183]; MISP (IntAct/BioGRID) [PMID 32296183]; MLX (IntAct/BioGRID) [PMID 32296183]; MYOZ3 (IntAct/BioGRID) [PMID 32296183].
ZNF620 interacts with NDOR1 (IntAct/BioGRID) [PMID 32296183]; NME7 (IntAct/BioGRID) [PMID 32296183]; NOXA1 (IntAct/BioGRID) [PMID 32296183]; OAZ3 (IntAct/BioGRID) [PMID 32296183]; PIBF1 (BioGRID) [PMID 32296183]; PIK3R3 (IntAct/BioGRID) [PMID 32296183]; PLOD3 (IntAct/BioGRID) [PMID 32296183]; POLE2 (IntAct/BioGRID) [PMID 32296183]; RERE (BioGRID) [PMID 33961781]; RIPPLY1 (IntAct/BioGRID) [PMID 32296183]; RUSC1 (IntAct/BioGRID) [PMID 32296183]; SAAL1 (BioGRID) [PMID 32296183]; SART3 (IntAct/BioGRID) [PMID 32296183]; SLIT1 (IntAct/BioGRID) [PMID 32296183]; SNAPC3 (IntAct/BioGRID) [PMID 32296183]; TENT5B (IntAct/BioGRID) [PMID 32296183]; TPM2 (IntAct/BioGRID) [PMID 32296183]; TRAF4 (IntAct/BioGRID) [PMID 32296183]; TRIM10 (IntAct/BioGRID) [PMID 32296183]; TRIM28 (IntAct/BioGRID) [PMID 28514442, 33961781, 35271311]; TRIM39 (BioGRID) [PMID 33961781]; TRIM50 (IntAct/BioGRID) [PMID 32296183]; TSEN15 (IntAct/BioGRID) [PMID 32296183]; TSR2 (IntAct/BioGRID) [PMID 32296183]; USP20 (BioGRID) [PMID 32296183].
ZNF620 interacts with VWCE (IntAct/BioGRID) [PMID 28514442, 33961781]; ZBTB16 (IntAct/BioGRID) [PMID 32296183]; ZFHX3 (IntAct/BioGRID) [PMID 32296183]; ZIC1 (IntAct/BioGRID) [PMID 32296183]; ZNF24 (IntAct/BioGRID) [PMID 32296183]; ZNF648 (IntAct/BioGRID) [PMID 32296183].